# DANTROLENE SODIUM

Organism: Homo sapiens
Source: DSigDB
Evidence: text mining of abstracts

Genes named with it (12):
- SCD (stearoyl-CoA desaturase): PMID 22573763, 22573763, 21430649, 22343183, 21993782
- INS (insulin): PMID 20180783, 23302634, 21940847, 21046014, 21532155
- LDHA (lactate dehydrogenase A): PMID 22517774, 21418995, 23506280, 21710767, 21993782
- SPARC (secreted protein acidic and cysteine rich): PMID 24851894, 21946105, 20962236, 22870316, 23935889
- ITPR3 (inositol 1,4,5-trisphosphate receptor type 3): PMID 23142640, 23829337, 23829337, 21781004, 20434232, 22343183
- PRDX2 (peroxiredoxin 2): PMID 24348719, 24335211, 24954594, 22343183, 24971541, 21879721
- ABCG2 (ATP binding cassette subfamily G member 2 (JR blood group)): PMID 20395154, 22266779, 22266779, 22115838, 20304939, 20304939
- SLC25A20 (solute carrier family 25 member 20): PMID 20857669, 21781004, 25020774, 21918167, 24954594, 22118545
- RYR1 (ryanodine receptor 1): PMID 21881589, 24861510, 22677274, 20448143, 23176990, 23176990
- CDT1 (chromatin licensing and DNA replication factor 1): PMID 22266779, 20304939, 20304939, 21934030, 21934030, 24644297
- CACNA1S (calcium voltage-gated channel subunit alpha1 S): PMID 22555956, 21261609, 22315169, 22573763, 23159934, 20215102
- MAPK3 (mitogen-activated protein kinase 3): PMID 21923556, 20071675, 20215102, 20215102, 21879721
